Factor: Wdr82 (WD repeat domain containing 82)
Species: Mus musculus
Database: ChIP-Atlas target genes
Method: ChIP-seq peaks within 1 kb of the transcription start site, averaged over public experiments; at most 1,000 genes are listed

Genes ranked by mean peak score (1000):
H3c15, H3c14, H2ac19, H2ac18, Sspn, H4f16, H3c6, H1f2, H2bc18, H3c13, H4c14, H1f3, H2bc6, H2bc21, H2ac21, H2ac20, H2bc4, H2ac6, H1f4, H2bc24, H2bc23, H2ac24, H2ac23, H3c7, H4c11,
H2bc8, H2ac8, Asmt, Cxcl2, H3c3, H4c3, H2bc12, H2ac12, Dapk3, H4c9, H3c10, H2bc13, H2ac13, H1f5, Cxcl3, H4c18, H3c11, Gtf3c6, Ier2, H2bc15, H2ac15, Dynlt2a2, Dynlt2a3, Junb, H4c17,
H2-K1, H3c2, H2bc3, Ppp1r10, Mrps18b, Ier3, Flot1, H4c6, Ermardl2, Ccl3, Tnf, Tcte3, Ermardl1, Eci1, Hnrnpa2b1, Cbx3, Eef1a1, Cd14, Ciart, Sfi1, Sap130, Amdhd2, Man2c1, Hipk3, H2bc22,
H2ac22, Polg2, H4c4, H4c1, Jun, Pcnt, H2bc14, Ccl4, Nfyc, H2ax, Morc2a, H1f1, Eif4a1, Nfkbia, Zc3h10, Cyth1, Ftl1, Atxn2l, E4f1, Sp4, Hnrnpf, Egr1, Sirt7, Hexim2, Ptprs,
Ifrd1, Tmem80, Deaf1, Gramd1b, Chtop, Klf7, Ier5, Ermard, Hivep1, Drc8, Khdc4, H4c8, Hdgf, H2ac4, Rps20, Dis3l, Znfx1, Rbm39, H2bc9, Zfp367, Zbtb11, Nup153, Zfp869, Dnajb14, Dido1,
Hjurp, A730008H23Rik, Kat7, Rdm1, Ube2g1, Zfp568, Heatr6, Arid1a, Ufl1, Oaz1, Cdk5rap2, H2-Q4, Letm1, Hspa4, H3c1, Abi1, Rasgef1b, Poldip3, Fos, Eif4h, Klf6, Mthfd2l, Cdk12, Hspa5, Gpx1,
Slc3a2, Supv3l1, Zfp706, Mmadhc, Gabpb2, Pprc1, Serpinb6a, Ripk1, Trir, Atp1a1, Dazap2, Cited2, Zfp866, Tra2b, Oga, Mmachc, Ccdc163, Snapc5, Actr3, Zfp36, Zbtb37, Nfkbiz, Kdm7a, Tmco6, Tex14,
Puf60, Psen1, Pdlim5, Gne, Tiparp, Rnf14, Oard1, Nfya, Epc1, Napepld, Dennd6b, Rabl6, Anp32b, Zfp668, Fnta, Smim10l1, Slc16a1, Slc25a45, Pdss1, Cpeb2, Ski, Ninj1, Zmym5, Rpl3, Odf2,
Tada1, Dap3, Wfdc17, Gm13290, Gm13289, Gm13285, Ube2f, Phtf1, Tpgs1, Eprs1, Dusp1, Ubr2, Dennd4b, Il10rb, Tango6, Snx15, Rbm6, Maff, Csde1, Cox18, Zfp617, Srrm1, Pcif1, Cdc14a, Vti1b,
Dennd4c, Atad2b, Tpm1, Gpr84, Arhgap35, Abcb1b, Gch1, Ddx20, Zfp42, Utp18, Mbtd1, E030030I06Rik, Vim, H4c12, Nufip2, H1f0, Kpna6, Tbpl1, Fam174a, Rpgrip1l, Klhl24, Fto, Dnajb1, Tax1bp1, Rc3h1,
Myh9, Armh3, Tpm3, Cul5, Rnf44, Rheb, Otud7b, Jtb, Actl6a, Actg1, Septin7, Rbbp6, Pmaip1, Kmt2e, Smarcd1, Paip2, Cnot8, Zdhhc17, Tpm4, Nipbl, Map3k2, Il6ra, Clec12a, Tubb6, Bbc3,
Rabgef1, Npm1, Nfkb2, Psmd11, Tex30, Rgl2, Mrps28, Brpf1, Rbm22, Lrba, Zfyve1, Vamp3, Pex39, Zfp428, Dnaja1, Zfp638, Usp9x, Glipr1, Capg, Ss18, Dync1h1, Aff1, Ticam2, Neurl4, H2-L,
H2-D1, 2810408A11Rik, Klhdc8b, Ccdc71, Abl2, Syngr2, Rexo1, Raf1, Fem1b, Fem1a, Dstyk, Sbno1, Dusp4, 1810009A15Rik, Med9, Ing2, H4c2, Pym1, Nucleolin, Bnip2, Sin3b, BC029722, Rab11b, Nup205, Nr1h2,
Zdhhc14, Ube2l3, Trp53inp2, Ppp6c, Hk3, Mt1, H2bc1, H2ac1, Cct2, Vcp, Letm2, Rchy1, Wdr45b, Lactb2, Gtf2b, Ythdf3, Hsp90ab1, Ets2, Nsd3, Hnrnpl, Tasor, Smu1, Tesmin, Them4, Psme3,
Mapk8ip3, Ccnl2, Ltv1, H2-Q8, H2-Q6, Anxa7, Trrap, Synj1, H2bc11, H2ac11, Gsk3b, Smarcb1, Rps27l, Matr3, Asxl2, Zc3h4, Ubxn6, Pcbp2, Larp4, Cct4, H2ac10, Eapp, Rnls, Pigl, Ncor1,
Iqgap1, Hif1a, Chid1, Zmym2, Ints6, H2-T13, Arl8a, Uqcrh, Tpp2, Strip1, Son, Psmd8, Lrrc41, Gm13279, Gm13278, Gart, Cxxc1, Capn10, Srsf5, Cdk6, Epc2, Tuba1c, Dars1, Birc6, Sat1,
H3c8, Lrig2, Arid2, Vamp4, Ndufv2, Zc3h7a, Usp21, Ncbp3, Dnajc13, Cfl1, Bcl2a1b, Armc8, Agpat1, Slc39a7, Rxrb, Pafah2, Haus1, Atp5f1a, Atp11c, Zcchc7, Yy1, Ugt1a7c, Pdf, Clk3, Wbp4,
Ostf1, Nmrk1, Hps3, Elf1, Lmln, Dnajb12, Bcl10, Nr1d2, Cnot1, Arih2, Zfp143, Ttc7, Soat2, Pnp, Pabpc1, Zfp36l2, Rsrp1, Rab22a, Pih1d2, Nkapd1, Lsmem1, Hnrnpdl, Gpr180, Elavl1, Brwd1,
Tor1aip2, Tor1aip1, Suco, Rap2a, Dcp1b, Bclaf1, Zfp787, Stt3b, Rlf, Rad23b, Gm12500, Fam177a2, Fam177a, Cyren, Ampd2, Qrich1, Gmfb, Fam98c, Usp10, Relb, Myl4, Itm2b, Cdc27, Pex2, Ndufb1,
Dlst, Cpsf2, Aldh3b1, Cnot11, Zfp1, Ulk3, Rps19, Ptpa, Ncln, Ms4a6c, Hcfc2, Fam13b, Crat, Capn15, Parp2, Med15, Znhit1, Plod3, Nat10, Mettl4, Map2k2, Foxn2, Rxylt1, Pias1, Csnk1a1,
Rsf1, Rps5, Rnf214, Pcsk7, Oasl1, Arcn1, Aff4, Aamdc, Slfn2, Ppp1r35, Pinx1, Pias3, Eif4b, Spata31e2, Xpnpep1, Afg2b, Slc5a5, Rnf4, Ndufa10, Togaram1, Slc25a39, Sik2, Ptges3, Klhl28, Mtfr2,
Klf11, Iws1, Hnrnph1, Gm13287, Gm13275, 9530068E07Rik, 2310033P09Rik, Slfn10, Lnpep, Hnrnpa1, Eif4g2, Dennd6a, Ddx5, Clcn4, Cep95, Cbx5, Zfyve19, Rnf170, Ppp3ca, Hook3, Dnajc17, Dcaf11, Wdr1, Rhob, Ppm1a,
H3f3b, Cep63, Anapc13, Acap2, Tmem144, Mynn, Gid8, Dnpep, Cyth2, Cdk13, Atr, Atp6v0b, Atl3, 1700065D16Rik, Scai, Mtf1, Gm13272, Cep83, Ate1, Ptprj, Oxsm, Ngly1, Ifnar2, Sdhaf1, Rnf130,
Kctd12, Hnrnpm, Dnttip2, Cbfb, Nup58, Nsun3, Mettl16, Ccdc85c, Btg2, Btbd10, Aars2, Uri1, Fbxw7, Acin1, 1700123O20Rik, Wdpcp, Uck2, Poc1b, Nipa2, Mdh1, Galnt4, Fmc1, Emsy, Sp1, Smndc1,
Nfe2l2, Mief1, Map2k1, Borcs7, Arf4, Ankle2, Ube2g2, Tmem59, Tceanc2, Man1a2, Golim4, Tyw5, Rad18, Nras, Nagk, Manf, Maip1, Ankrd10, Serpini1, Pdcd10, Micos10, Dtnbp1, Cebpd, Spag4, Rspry1,
Psme3ip1, Nsfl1c, Mcur1, Exosc4, Clk1, Akirin1, Brd10, Polr1f, Traf7, Ppia, Cdkn1a, Litaf, Golph3, Agbl5, Zfc3h1, Ythdc2, Thap2, Tbc1d13, Ska3, Sertad2, Sass6, Ppp2r5c, Plaa, Mrpl57, Celf1,
Azin1, Anapc10, Abce1, Zfp768, Bltp3b, Qsox2, Nudt19, Nfe2l1, Mif, Ifrd2, Sft2d2, Myl12b, Hsd17b11, Ecpas, Dpp8, Tacc1, Srrm2, Grcc10, Fndc3b, Cfap298, Cbll1, Hapstr1, Ylpm1, Wapl, Tdrd3,
Secisbp2, Hmgxb3, Gtf2a1, Etv3, Cdc42se2, Scamp3, Rbpj, Ppp2r2a, Morf4l1, Srsf7, Samd8, Mkrn1, Isca1, Fut8, Ddx39b, Cnbp, Capza1, Usf1, Spink10, Scand1, Sac3d1, Nedd8, Micu2, Gmpr2, Fbxo38,
Vcf1, Mtnap1, Cops7a, Cnbd2, Zbtb43, Syncrip, Mcl1, Atf4, Adhfe1, Mageb3, Ctdspl2, Traf6, Ppp2r1b, Ehd1, Cops3, Nfil3, Kif5b, Clpb, Zfp280d, Phf20, Dlat, Birc3, Wbp11, Trim39, Pomp,
Nanog, Mtr, Dhx9, Dglucy, Cutc, Cox15, BC049715, Zfyve16, Uqcrfs1, Pogk, Hmgxb4, Herpud2, Fbxo42, Csnk2a1, Wdr62, Ubap2l, Tex10, Sugct, Npm3, Mplkip, Slc72a1, Lgals9, Gm45927, Clk2, Arf3,
Akt2, Ltap1, Zfp689, Smg1, Rtf1, Lpar6, Hnrnpr, Tmem17, Stard7, Igsf6, Hectd1, Ccdc93, Zbtb5, Gabpa, Caprin1, Bfar, Atp5pf, Stmp1, Zc3h6, Spag9, Serbp1, Mrpl48, Kansl1l, Ist1, Eef1e1,
Dusp2, Creb1, Casp8, Astl, Ap1g1, Adss, Xpr1, Rgl1, Ptpn22, Mtmr2, Cyb5b, Crem, Arpc5, Srek1ip1, Spg11, Snx4, Rraga, Nolc1, Lrrk1, Lcorl, Cwc27, Ccnc, Zfp119a, Qki, Prmt6,
Pigw, Pdcd6ip, Myo19, Micall1, Trim33, Top2b, Rdh14, Pygo2, Gtpbp1, Gpatch2l, Gar1, Eif6, Wasl, Uckl1, Uap1, Tapbp, Sp3, Naaa, Cmpk1, Ambra1, Akap10, Uchl5, Sugp1, Snx17, Slc39a1,
Skp1, Ro60, Pcdhgc3, Nfkbid, Mau2, Eif2b4, D030056L22Rik, Ctu1, Zfp619, Tmppe, Pi4kb, Mto1, Mtfr1l, Mapk14, Kidins220, Fbxw4, Zkscan17, Zfand6, Wdr26, Stxbp4, Slc25a5, Or5v1, Hpgds, Dhps, Cox11,
Cdh24, Tmed10, Rab5if, Inpp5e, Ifi207, Heatr3, Fam76b, Cep57, Ash2l, Xrn2, Swap70, Slc25a46, Rptor, Rps23, Ranbp2, Pkmyt1, Itpripl2, Cnnm2, Bcl2a1d, Sumf1, Srp54c, Srp54b, Mettl25b, Ppp4r3b, Pfkfb3,
Pa2g4, Ndufs2, Mta2, Man2a1, Isg20l2, Chordc1, Zfp451, Thrap3, Rsbn1, Ppig, Pnpla7, Ms4a6b, Mrpl41, Gm13288, Elf2, Bpnt2, Vps16, Uqcrc1, Tmem88, Shkbp1, Sf3a2, Rnpep, Plekhj1, Pced1a, Nek9,
Naa38, Mgat4b, Ghitm, Ganab, Cyb5d1, Crk, 9930111J21Rik2, Usp48, Ufm1, Tmem250, Rpl27a, Rpl22l1, Rassf1, Osbpl11, Nsrp1, Gtpbp4, Eif5a, Ccdc86, Anapc1, Tlr4, Swsap1, Patl1, Nagpa, Map3k3, Itga4,
Gatb, Epn1, Cfap20, Vps13b, Ufsp1, Tgif1, Sec23ip, Ptbp1, Parl, Msh6, Map2k5, Ifnz, Foxred2, Exd1, Chp1, Usp14, Taok1, Slain2, Sh3tc1, Pcnp, H3c4, Dock10, Champ1, Asb6, Aip,
Prmt2ip, Zfp692, Tmem39b, Susd6, Hemk2, Gpatch3, Fbxl4, Cmtm7, Cdc42ep4, Bmpr1a, Akap8, Vps37a, Slc25a36, Rbm15, Rab6a, Map4k5, Kif20a, Cnot7, Brd8, Atl1, Asb8, Stk35, Ptpn9, Pi4k2b, Mthfsl,
Kmt2c, Glo1, Flvcr1, Ddx17, Tomm70a, Ogdh, Erdr1x, Chmp3, Cdkn2aip, Avl9, Zcwpw2, Sf3a3, Prpf38b, Ppp1r2, Katnal1, Gphn, Gm7592, Cacul1, Azi2, Yae1d1, Nop14, Mcph1, Jpt1, Grk4, Def8
